Organism: Homo sapiens
Source: miEAA, NPInter precursor

microRNAs (3):
- hsa-mir-26a-1
- hsa-mir-411
- hsa-mir-137

microRNA set: TPGS2
